# negative regulation of mitotic actomyosin contractile ring contraction

Organism: Candida dubliniensis CD36
Source: Gene Ontology annotations
Aspect: biological process
Evidence codes: IEA electronic annotation

Any process that stops, prevents or reduces the frequency, rate or extent of mitotic actomyosin contractile ring contraction.

Genes annotated directly (1):
- CST20 (mitogen-activated protein kinase kinase kinase kinase): acts upstream of or within, IEA

Identifier: GO:1903472
Synonyms: down regulation of contractile ring contraction involved in cell cycle cytokinesis involved in mitotic cell cycle; down regulation of cytokinesis, actomyosin ring contraction involved in mitotic cell cycle; down regulation of mitotic actomyosin contractile ring contraction; down-regulation of contractile ring contraction involved in cell cycle cytokinesis involved in mitotic cell cycle; down-regulation of cytokinesis, actomyosin ring contraction involved in mitotic cell cycle; down-regulation of mitotic actomyosin contractile ring contraction
Parent terms: is a negative regulation of mitotic cytokinetic process; is a regulation of mitotic actomyosin contractile ring contraction
Regulates: negatively regulates mitotic actomyosin contractile ring contraction
